Structure: fenestrated glial cell
Species: Drosophila melanogaster
Database: Alliance of Genome Resources curated wild-type expression
Description: Surface glial cell of the adult optic lobe. The fenestrated glia form a layer overlying the pseudocartridge glial cell layer and contact the basement membrane (Edwards and Meinertzhagen, 2010). These cells are specialized perineurial glial cells of the optic lobe (Kremer et al., 2017).
Identifier: FBbt:00100519
Synonyms: L-iPNG; lamina interface perineurial glial cell
Parent terms: is a adult subretinal glial cell; is a adult optic lobe perineurial glial cell

Genes expressed here (3):
- Ntan1 (N-terminal amidohydrolase 1): (adult stage, in situ reporter) PMID:22351615; (adult stage, in situ reporter) PMID:29726932
- sws (swiss cheese): (adult stage, immunohistochemistry) PMID:15772346
- Vmat (Vesicular monoamine transporter): (adult stage, RNA in situ) PMID:18989452; (adult stage, immunohistochemistry) PMID:21760878
